Phenotype: abnormal brain thrombosis
Species: Rattus norvegicus
Database: Rat Genome Database, Mammalian Phenotype annotations
Description: any anomaly in the formation or presence of one or more thrombi within the blood vessel network of the brain
Identifier: MP:0031168
Parent terms: is a abnormal thrombosis

Genes whose perturbation gives this phenotype (1):
- Adamts13 (ADAM metallopeptidase with thrombospondin type 1 motif, 13): PMID:41915891
